Organism: Homo sapiens
Source: ChEA3 tissue library, liver
Content: genes co-expressed with the factor in samples of this tissue

Co-expressed genes (300):
SIX1, FZD6, FRMD6, COL5A2, FMN1, HRH1, KITLG, KIRREL1, BDKRB2, SEPTIN11, SHC3, LOXL2, EDIL3, LTBP2, AFAP1, COL12A1, NAV1, LTBP1, FGF5, EPHB2, CTHRC1, C14orf132, ABCC1, PIANP, GALNT5,
SOCS5, TIMP2, TWSG1, COL6A1, ARHGAP22, NIBAN2, GAS6, CHN1, TENM4, LRRC17, ITGA2, TMEM237, GDF5, ADGRB2, RP11-579D7.8, SVIL, SACS, FSTL1, PPM1AP1, NES, MAMDC2, ADAMTS14, NALF1, DCBLD2, SYT11,
PALLD, FOXD1, LRRN4CL, PIK3R3, LPAR1, TNC, PCDHGA11, DDR2, MAP1A, NTM, AC006987.4, ALDH1L2, POPDC1, TP53BP1, MICAL2, PARVA, ADAM9, SLC39A6, HOXB5, PCDHGB3, RP11-317B17.4, RP11-598D12.4, DNAI3, SPRED3, RP11-989E6.13,
PCDHGA12, GLI2, OLFML2A, SMAD3, PXDN, CPA4, FZD2, TRHDE, GJC1, SYNC, PAPPA, AXL, TRIM62, C11orf87, ARMC9, COL8A1, CDH13, EYA4, PAMR1, MAP4, JCAD, CLIP3, CHPF2, GPSM1, PRSS12,
FAM131B, RP11-64K10.1, TMTC1, SEPTIN2, SMIM43, NXPE3, FAM171A2, CSPG4, FZD7, RP1-290F12.3, PEA15, PCDH18, TMEM35A, DNAJC18, RGS20, PCDHGB7, PDE5A, CLIC4, TWIST2, CACNB3, COL1A1, HMGA2, LOXL1, CNTNAP1, MMP14,
MEIS3, FKTN, RGMB, GNA12, FHOD1, KCNK2, TRBV5-8, GPR176, SMURF2, YKT6, MRC2, TMEM184B, GLT8D2, PFN2, EPN2, RP11-529A4.4, LAYN, SSC5D, CCND1, FRG1KP, MTCL2, DOCK1, CDKN1A, TRERF1, RAB23,
DZIP1, ANKRD52, DCTN1, UCHL1, ARHGAP23, ARID5B, PCDHGB1, ANO4, SHANK1, ADAM19, MYOF, ZNF469, EHD2, RP11-178C3.8, PYGO1, COL6A3, FRMD5, EMILIN1, IFNE, FOXL1, CD44, LIMK1, TMEM158, SCRN1, PCDHGA4,
UBE2Z, NID2, SYNJ2, AC009237.17, AC009238.7, WDR47, NCDN, RUNX1, FAP, NFIX, RAI14, LRRC49, FAIM2, TANC2, CACNG7, UACA, TRAM2, AC009238.8, TRIO, MTCL3, GTF3C4, MMP2, CLMP, WWTR1, AC008522.1,
TPM2, ULBP3, TBX2, SLC20A1, IFNWP19, DBN1, PLXNA1, PKM, HOXB6, SGIP1, POLR3D, GJA3, DYNC1H1, CACNA2D1, FKBP14, MEIS3P1, AL034550.1, UBTD1, XXYLT1, SH3RF3, LIMA1, MXRA7, PRDM8, ITPRID2, MDGA1,
INSYN2B, PRKCA, ENAH, VOPP1, COL16A1, SDK1, ABL1, NRK, WNT5B, SEMA3C, NLGN2, AC009237.16, F2R, MEX3B, PTPN14, ZMIZ1, TRPC1, SMG6, WLS, ARMCX2, TUBA1A, LRP1, CORO2B, FKBP10, ARSJ,
CAMSAP1, ADAMTS12, CEP170, SNPH, SYDE1, F2RL2, GPX8, PURB, NIPAL3, CEP89, SNTB2, AC006987.6, CEACAMP11, ADGRA2, BDKRB1, CAVIN1, TSHZ3, RBMS2, FMN2, RP11-686D22.7, ACTN1, SLC4A7, GPR173, SLC9A1, PTGER4P2,
EFEMP2, MYLK, S1PR3, PDLIM4, PCDHGB5, SH3PXD2A, RP11-73M18.2, THSD4, MTATP6P16, SLFN5, HDLBP, ZNF106, RPGRIP1L, COL6A2, CAMK1G, RP11-382A20.3, HOMER3, GALNT7, RP11-1236K1.8, LRP11, CPT1C, AC090094.1, PCDHGC3, MARCHF4, SRPX2

Transcription factor: SIX4 (SIX homeobox 4)
